periciliary membrane compartment
Rattus norvegicus, Gene Ontology annotations

A plasma membrane region adjacent to the base of eukaryotic cilia and flagella that is enriched in endocytosis-associated proteins and vesicles and that appears to regulate ciliary membrane homeostasis.

Identifier: GO:1990075
Synonyms: PCMC
Parent terms: is a plasma membrane region
Aspect: cellular component
Evidence codes: IBA biological aspect of ancestor; IEA electronic annotation; ISO sequence orthology; ISS sequence or structural similarity

Genes annotated directly (6):
- Rp2 (RP2 activator of ARL3 GTPase): is active in, IBA | located in, IEA; ISO
- Ush2a (usherin): located in, ISO | part of, ISS
- Whrn (whirlin): located in, ISO | part of, ISS
- Kif17 (kinesin family member 17): located in, ISO
- Kifap3 (kinesin-associated protein 3): located in, IEA; ISO
- Adgrv1 (adhesion G protein-coupled receptor V1): located in, ISO
